KMT2B (lysine methyltransferase 2B)
Homo sapiens, ChEA3 tissue library, ovary

Content: genes co-expressed with the factor in samples of this tissue

Co-expressed genes (300):
D2HGDH, SETD1B, HBA1, TBC1D22A, FBLN2, NCOR2, NOTCH1, OBSCN, PLXNB2, TBC1D10C, GRK2, RAI1, AHDC1, PRR12, FZR1, CORO1A, FCGR2A, CSK, SCNN1D, RNF44, RASGRP2, MIB2, VEGFB, PCNX3, CCDC88C,
MYO9B, GAK, LRP3, PTPRCAP, SBF1, PLXNA1, ATP2A3, ARHGAP4, UBASH3A, KDM4B, EHMT1, MYO1G, AKNA, HCFC1, CDK18, TMC8, TNK2, ZNF75A, TTYH3, INF2, MAPK9, NLRC5, HDAC10, PPP1R12C, FOXK1,
GIGYF1, STAB1, MAU2, ZNF324, CYBC1, CDC5L, NLRC3, UBAP2L, CHFR, ABTB1, TECPR1, DGKQ, PRKD2, SH3TC1, MED16, CTDSP1, MRNIP, MEF2D, CSKMT, ZBTB45, TYMP, GGA2, HDAC5, CCL21, CTC1,
ARHGAP45, VWF, TRAPPC12, SIPA1, WFS1, PKD1P1, HHIPL1, ZAP70, SASH3, HDAC4, MYO15B, MICALL2, SNX8, PSD4, PEPD, DENND4B, FBXL14, RNH1, SGSH, PACS2, PASK, ADCY7, RERE, EP400, SLC12A7,
NFATC1, LMTK1, SRCAP, S1PR4, CCDC88B, MTCL2, VPS51, CTBP1, AC016739.2, CICP14, CTDP1, ADGRA2, TMC5, PPP1R9B, LZTR1, ASPNAT, ACAP3, RABEP2, PLXND1, ZNF316, NPEPL1, MAN2C1, ATP13A1, KMT2D, TBC1D17,
TNFRSF14, ATP13A2, CXXC1, NEURL4, ZNF362, RIPOR3, LFNG, MECP2, ZDHHC8, TNFRSF25, ITGAL, ENGASE, KCNT1, ANKRD13D, AMDHD2, HNRNPA1L3, JMJD7-PLA2G4B, SEPTIN1, LRFN3, RASAL3, ULK1, ICOSLG, PRDM15, SCAP, VPS18,
PNPLA6, DTX2P1, ANO9, IGKV1D-16, TAS1R3, SKI, SLC2A11, ABCA2, FAM53B, ANAPC2, TMEM127, PREX1, SLC22A20P, INTS1, PRMT2IP, ARHGEF1, NGFR, REXO1, RENBP, NHSL2, PHRF1, IGHG2, WDR24, LRP1, CARMIL2,
CARD11, OGFOD3, CCL19, SNED1, CELSR1, ARVCF, PLA2G2D, ESCO1, DNAJC5, SCAND3, NOL4L, MGAT3, BANP, MOB2, RP11-1212A22.1, H2BP1, SLC67A1, RNPEPL1, NOP56, CORO7, PKN1, IKZF1, NRDE2, BRD4, SEMA4D,
TBCD, TOP3B, TSC2, MNT, PARP10, RAPGEF1, OPRL1, SETD1A, PALD1, DGKA, TRABD, KLHL25, IGSF9, VANGL2, PRPF40B, ITGB4, RBM38, FAM180B, POM121, ARID1A, SART1, PTPN23, KLF2, RFX1, GMPPB,
DBNL, BCL9L, TMEM175, COPE, CD37, RNASE10, ZNF710, GRAP, NBEAL2, SLC26A1, RP5-877J2.1, ADRA2A, MN1, AKT1, IGLV9-49, ZNF565, LIMD2, DOCK6, PGGHG, SH2D3C, GMIP, LAMA5, ITGB2, WDR90, STAT5A,
USP17L13, WDFY4, PTK2B, RAD9A, CCM2, NPHP4, H2AC18, DMPK, CYB561A3, PKD1P6, HES7, NFAM1, LLGL1, LRP5, TMEM201, ARHGAP30, RBM33, JAK3, KLHL26, TNRC6C, MBD1, RASA4, UNC13D, RUNX3, MLLT6,
PIGQ, SYTL1, TMEM129, CD22, KLF13, BCL11B, COL6A2, FBRS, DMWD, CD79B, GABRE, DBP, ANAPC5, BAZ2A, HINT3, CLEC16A, MINK1, PIGL, CBFA2T3, LRPAP1, GSE1, RNF31, UNC5B, OVOL3, CRB2
